Neuralgia, Ilioinguinal
Homo sapiens, DisGeNET, all sources

UMLS: C0751371
Class: Sign or Symptom

Score 0.3 or more (16):
- AGER (advanced glycosylation end-product specific receptor)
- CACNA2D1 (calcium voltage-gated channel auxiliary subunit alpha2delta 1)
- CYP17A1 (cytochrome P450 family 17 subfamily A member 1)
- GFRA1 (GDNF family receptor alpha 1)
- GRM5 (glutamate metabotropic receptor 5)
- HMGB1 (high mobility group box 1)
- HTR2C (5-hydroxytryptamine receptor 2C)
- NTRK1 (neurotrophic receptor tyrosine kinase 1)
- OPRM1 (opioid receptor mu 1)
- PRKG1 (protein kinase cGMP-dependent 1)
- SCN9A (sodium voltage-gated channel alpha subunit 9)
- SCN10A (sodium voltage-gated channel alpha subunit 10)
- TAC1 (tachykinin precursor 1)
- TNF (tumor necrosis factor)
- CXCR4 (C-X-C motif chemokine receptor 4)
- GAL (galanin and GMAP prepropeptide)
